GO term: regulation of microtubule anchoring at centrosome
Species: Macaca mulatta
Database: Gene Ontology annotations
Description: Any process that modulates the frequency, rate or extent of microtubule anchoring at centrosome.
Identifier: GO:0150101
Parent terms: is a regulation of microtubule cytoskeleton organization
Regulates: regulates microtubule anchoring at centrosome
Aspect: biological process
Evidence codes: IEA electronic annotation

Genes annotated directly (1):
- GSK3B (glycogen synthase kinase 3 beta): involved in, IEA
